autosomal dominant hypocalcemia 2
Mus musculus, Rat Genome Database disease ontology annotations

An autosomal dominant hypocalcemia that has material basis in heterozygous mutation in the G protein subunit alpha 11 gene (GNA11) on chromosome 19p13.

Identifier: DOID:0090108
Synonyms: HYPOC2
Parent terms: is a autosomal dominant hypocalcemia
Evidence codes: IAGP association of genotype and phenotype; ISO sequence orthology

Genes annotated directly (1):
- Gna11 (guanine nucleotide binding protein, alpha 11): IAGP from MouseDO; ISO from OMIM; ISO from ClinVar PMID:23802516
